Organism: Homo sapiens
Source: Enrichr library PFOCR Pathways 2023
Set type: genes read from a pathway figure of a published paper
Resource: https://pfocr.wikipathways.org/

Genes (17):
- MAVS (mitochondrial antiviral signaling protein)
- IRF7 (interferon regulatory factor 7)
- TMPRSS2 (transmembrane serine protease 2)
- JAK1 (Janus kinase 1)
- TBK1 (TANK binding kinase 1)
- TLR7 (toll like receptor 7)
- MYD88 (MYD88 innate immune signal transduction adaptor)
- TLR8 (toll like receptor 8)
- TYK2 (tyrosine kinase 2)
- STAT2 (signal transducer and activator of transcription 2)
- TLR3 (toll like receptor 3)
- ACE2 (angiotensin converting enzyme 2)
- IRF3 (interferon regulatory factor 3)
- IRF9 (interferon regulatory factor 9)
- ISG15 (ISG15 ubiquitin like modifier)
- CGAS (cyclic GMP-AMP synthase)
- STAT1 (signal transducer and activator of transcription 1)

Gene set: PMC7831445 F3
Study: PMC7831445
